Organism: Homo sapiens
Source: Comparative Toxicogenomics Database

Marker or mechanism genes (10):
- CDH6 (cadherin 6): PMID 17878525
- PTGS2 (prostaglandin-endoperoxide synthase 2): PMID 17878525
- IGF1 (insulin like growth factor 1): PMID 30782979
- GDF15 (growth differentiation factor 15): PMID 30782979
- CXCL8 (C-X-C motif chemokine ligand 8): PMID 17878525
- CD27 (CD27 molecule): PMID 17878525
- IL6 (interleukin 6): PMID 17878525
- ZFP36 (ZFP36 zinc finger CCCH-type): PMID 12756304, 15944294
- PTHLH (parathyroid hormone like hormone): PMID 17878525
- TNF (tumor necrosis factor): PMID 17878525

Therapeutic target genes (2):
- GHRL (ghrelin and obestatin prepropeptide): PMID 17347304
- TNFRSF1A (TNF receptor superfamily member 1A): PMID 18801959

Disease: Cachexia
Identifier: MESH:D002100
